increased birth weight
Mus musculus, Mouse Genome Informatics, Mammalian Phenotype annotations of single-gene genotypes

increase in average weight at birth compared to controls

Identifier: MP:0009673
Parent terms: is a abnormal birth weight; is a increased birth body size

Genes whose perturbation gives this phenotype (3):
- Igf2r (insulin-like growth factor 2 receptor): Igf2r<tm2Arge>/Igf2r<tm2Arge> PMID:8806828; Igf2r<tm2Arge>/Igf2r<+> PMID:8806828; Igf2r<tm1Arge>/Igf2r<tm1Arge> PMID:8806828; 1 more
- Lepr (leptin receptor): Lepr<db>/Lepr<+> PMID:25353183
- Gnas (GNAS complex locus): Gnas<tm1Lsw>/Gnas<+> PMID:9671744
